Organism: Homo sapiens
Source: Enrichr library DisGeNET
Set type: genes associated with a disease
Resource: https://www.disgenet.org

Genes (142):
- PTGS1 (prostaglandin-endoperoxide synthase 1)
- IGHG2 (immunoglobulin heavy constant gamma 2 (G2m marker))
- CD83 (CD83 molecule)
- APBB1 (amyloid beta precursor protein binding family B member 1)
- ADAM19 (ADAM metallopeptidase domain 19)
- DES (desmin)
- CETN1 (centrin 1)
- ADAM17 (ADAM metallopeptidase domain 17)
- MEFV (MEFV innate immunity regulator, pyrin)
- MIR146A (microRNA 146a)
- DYSF (dysferlin)
- TRBV20OR9-2 (T cell receptor beta variable 20/OR9-2 (non-functional))
- PSMD4 (proteasome 26S subunit ubiquitin receptor, non-ATPase 4)
- APOE (apolipoprotein E)
- TTR (transthyretin)
- GARS1 (glycyl-tRNA synthetase 1)
- IFNG (interferon gamma)
- LMNA (lamin A/C)
- FOXP3 (forkhead box P3)
- TLR4 (toll like receptor 4)
- IGHG1 (immunoglobulin heavy constant gamma 1 (G1m marker))
- NFKB1 (nuclear factor kappa B subunit 1)
- PTEN (phosphatase and tensin homolog)
- MMP9 (matrix metallopeptidase 9)
- CD274 (CD274 molecule)
- GNE (glucosamine (UDP-N-acetyl)-2-epimerase/N-acetylmannosamine kinase)
- AOC2 (amine oxidase copper containing 2)
- MIF (macrophage migration inhibitory factor)
- HPRT1 (hypoxanthine phosphoribosyltransferase 1)
- EMD (emerin)
- CXCR4 (C-X-C motif chemokine receptor 4)
- HGS (hepatocyte growth factor-regulated tyrosine kinase substrate)
- GZMB (granzyme B)
- IL1A (interleukin 1 alpha)
- APP (amyloid beta precursor protein)
- PRH2 (proline rich protein HaeIII subfamily 2)
- TGM2 (transglutaminase 2)
- IFNB1 (interferon beta 1)
- KLRK1 (killer cell lectin like receptor K1)
- FHL1 (four and a half LIM domains 1)
- ANKRD1 (ankyrin repeat domain 1)
- S100A8 (S100 calcium binding protein A8)
- ABCC11 (ATP binding cassette subfamily C member 11)
- CXCL8 (C-X-C motif chemokine ligand 8)
- S100A4 (S100 calcium binding protein A4)
- RYR1 (ryanodine receptor 1)
- MBL2 (mannose binding lectin 2)
- PPIG (peptidylprolyl isomerase G)
- IFIH1 (interferon induced with helicase C domain 1)
- CD74 (CD74 molecule)
- IL1B (interleukin 1 beta)
- ARSF (arylsulfatase F)
- TNFRSF12A (TNF receptor superfamily member 12A)
- IFNL1 (interferon lambda 1)
- MOK (MOK protein kinase)
- IL1RAPL2 (interleukin 1 receptor accessory protein like 2)
- CCL19 (C-C motif chemokine ligand 19)
- ATP6V1G2 (ATPase H+ transporting V1 subunit G2)
- TRIM21 (tripartite motif containing 21)
- ATN1 (atrophin 1)
- GALNS (galactosamine (N-acetyl)-6-sulfatase)
- UBB (ubiquitin B)
- RO60 (Ro60, Y RNA binding protein)
- ICOS (inducible T cell costimulator)
- ATP6V1G2-DDX39B (ATP6V1G2-DDX39B readthrough (NMD candidate))
- HLA-A (major histocompatibility complex, class I, A)
- BCL2 (BCL2 apoptosis regulator)
- HLA-C (major histocompatibility complex, class I, C)
- IGKC (immunoglobulin kappa constant)
- HMGB1 (high mobility group box 1)
- ADM (adrenomedullin)
- MYD88 (MYD88 innate immune signal transduction adaptor)
- IGF1 (insulin like growth factor 1)
- PRF1 (perforin 1)
- HSPA5 (heat shock protein family A (Hsp70) member 5)
- PTPN6 (protein tyrosine phosphatase non-receptor type 6)
- HLA-DRB1 (major histocompatibility complex, class II, DR beta 1)
- PRG2 (proteoglycan 2, pro eosinophil major basic protein)
- PRH1 (proline rich protein HaeIII subfamily 1)
- LAMA2 (laminin subunit alpha 2)
- EEF1A2 (eukaryotic translation elongation factor 1 alpha 2)
- AGER (advanced glycosylation end-product specific receptor)
- TLR7 (toll like receptor 7)
- ABCC8 (ATP binding cassette subfamily C member 8)
- SDF4 (stromal cell derived factor 4)
- IL5 (interleukin 5)
- ZFP36 (ZFP36 zinc finger CCCH-type)
- CD55 (CD55 molecule (Cromer blood group))
- DDX39B (DExD-box helicase 39B)
- TIA1 (TIA1 cytotoxic granule associated RNA binding protein)
- CA14 (carbonic anhydrase 14)
- CTSS (cathepsin S)
- CCL21 (C-C motif chemokine ligand 21)
- HLA-DQA1 (major histocompatibility complex, class II, DQ alpha 1)
- TNFRSF1A (TNF receptor superfamily member 1A)
- IFNA1 (interferon alpha 1)
- PAGR1 (PAXIP1 associated glutamate rich protein 1)
- F2R (coagulation factor II thrombin receptor)
- ALOX5 (arachidonate 5-lipoxygenase)
- MRC1 (mannose receptor C-type 1)
- RBM45 (RNA binding motif protein 45)
- CKLF (chemokine like factor)
- CRP (C-reactive protein)
- COQ2 (coenzyme Q2, polyprenyltransferase)
- NR0B2 (nuclear receptor subfamily 0 group B member 2)
- PTGS2 (prostaglandin-endoperoxide synthase 2)
- GAST (gastrin)
- TNFSF10 (TNF superfamily member 10)
- SRSF5 (serine and arginine rich splicing factor 5)
- TPO (thyroid peroxidase)
- NR3C1 (nuclear receptor subfamily 3 group C member 1)
- HARS2 (histidyl-tRNA synthetase 2, mitochondrial)
- TARDBP (TAR DNA binding protein)
- TARS1 (threonyl-tRNA synthetase 1)
- EXOSC10 (exosome component 10)
- MIR133B (microRNA 133b)
- CCR7 (C-C motif chemokine receptor 7)
- TGFB1 (transforming growth factor beta 1)
- IL4 (interleukin 4)
- IL1RN (interleukin 1 receptor antagonist)
- TNF (tumor necrosis factor)
- MICB (MHC class I polypeptide-related sequence B)
- TRIM24 (tripartite motif containing 24)
- EIF3K (eukaryotic translation initiation factor 3 subunit K)
- HLA-G (major histocompatibility complex, class I, G)
- PABPC1 (poly(A) binding protein cytoplasmic 1)
- AOC3 (amine oxidase copper containing 3)
- MAPT (microtubule associated protein tau)
- TLR3 (toll like receptor 3)
- CCL2 (C-C motif chemokine ligand 2)
- DMD (dystrophin)
- BEST1 (bestrophin 1)
- HNRNPA2B1 (heterogeneous nuclear ribonucleoprotein A2/B1)
- ICAM1 (intercellular adhesion molecule 1)
- HARS1 (histidyl-tRNA synthetase 1)
- IL6 (interleukin 6)
- SRSF1 (serine and arginine rich splicing factor 1)
- PTPN22 (protein tyrosine phosphatase non-receptor type 22)
- IFNA13 (interferon alpha 13)
- SYNM (synemin)
- CCR5 (C-C motif chemokine receptor 5)
- GSN (gelsolin)

Gene list: Myositis
